Kinase: MARK2 (microtubule affinity regulating kinase 2)
Organism: Homo sapiens
Source: KEA3, prePPI library
Content: binding partners predicted by PrePPI

Interacting proteins (648):
AAK1, ABI1, ABL1, ABL2, ACVR1, ACVR1B, ACVR1C, ACVR2B, AKT1, AKT2, AKT3, AKTIP, ALK, AMHR2, ANK1, ANKRD17, ANKRD37, ANKRD52, ANKS1A, ANKS4B, AP2M1, APC, APP, ARAF, ARHGEF11,
ARHGEF2, ARID1A, ARNT, ARRB2, ATM, AURKA, AURKB, AURKC, BAG6, BAIAP2, BCL2, BCL2L1, BMPR2, BMX, BRAF, BRCA1, BRD4, BRSK1, BRSK2, BTK, BTRC, BUB1, BUB1B, C11orf58, CAMK1,
CAMK1D, CAMK1G, CAMK2A, CAMK2B, CAMK2D, CAMK2G, CAMK4, CAMKK1, CAMKK2, CAMKV, CAMSAP2, CAP1, CAPN1, CAPZA1, CAPZA2, CAPZB, CASK, CASP8, CBL, CCDC8, CCDC82, CCL4, CCNB1, CCND1, CCND2,
CCND3, CCNE1, CCNT1, CD3G, CDC42, CDC42BPA, CDC42BPB, CDC42BPG, CDC5L, CDK1, CDK10, CDK11A, CDK11B, CDK12, CDK13, CDK14, CDK15, CDK16, CDK17, CDK18, CDK19, CDK2, CDK20, CDK4, CDK5,
CDK5R1, CDK6, CDK7, CDK8, CDK9, CDKL1, CDKL2, CDKL3, CDKL4, CDKN1A, CENPA, CEP57, CEP85L, CEP89, CERT1, CFL1, CHEK1, CHUK, CILK1, CIT, CLASP1, CLASP2, CLCN7, CLIC4, CLK2,
CLK3, CLK4, CREBBP, CRK, CRKL, CSK, CSNK1A1, CSNK1A1L, CSNK1D, CSNK1E, CSNK1G1, CSNK1G2, CSNK1G3, CSNK2A1, CSNK2A2, CSNK2A3, CTNNB1, DAPK1, DAPK2, DAPK3, DCLK1, DCLK2, DCLK3, DCTN1, DDR1,
DDR2, DGKZ, DLG1, DLG5, DMD, DMPK, DOCK2, DOCK7, DTNA, DVL2, DVL3, DYNLT1, DYRK1A, DYRK1B, DYRK2, DYRK4, EGFR, EIF2AK1, EIF2AK2, EIF2AK3, EIF2AK4, ELAVL1, EP300, EPHA1, EPHA10,
EPHA2, EPHA3, EPHA5, EPHA6, EPHA7, EPHA8, EPHB4, EPHB6, ERBB2, ERBB3, ERBB4, ERBIN, ERN1, ERN2, ESR1, EXOC4, EZR, FAF2, FBXL16, FERMT1, FES, FGFR1, FGFR2, FGFR3, FGFR4,
FOXF1, FOXJ1, FRK, FRYL, FUCA1, FYN, GAB1, GAB2, GAK, GOLGA4, GPRASP1, GRB2, GRK1, GRK2, GRK3, GRK4, GRK5, GRK6, GRK7, GSK3A, GSK3B, GUCY2C, GUCY2D, GUCY2F, HCK,
HDAC1, HDAC4, HDAC6, HDAC7, HERC2, HERPUD2, HGS, HIPK1, HIPK2, HIPK3, HIPK4, HNRNPA1, HSP90AB1, HSPA4, HUNK, IGF1R, IKBKB, IKBKE, ILK, ILRUN, INPPL1, INSR, INSRR, IRAK1, IRAK2,
IRAK4, ITK, ITPR3, JAK1, JAK2, JAK3, JUN, KALRN, KIDINS220, KIF13B, KIF5B, KIT, KSR1, LAMA1, LATS1, LATS2, LCK, LDHD, LIMK1, LIMK2, LLGL1, LLGL2, LMTK1, LMTK2, LMTK3,
LRRK1, LRRK2, LTK, LYN, MADD, MAK, MAP2K1, MAP2K2, MAP2K3, MAP2K4, MAP2K5, MAP2K6, MAP2K7, MAP3K1, MAP3K10, MAP3K11, MAP3K12, MAP3K13, MAP3K14, MAP3K15, MAP3K19, MAP3K2, MAP3K20, MAP3K21, MAP3K3,
MAP3K4, MAP3K5, MAP3K6, MAP3K7, MAP3K8, MAP3K9, MAP4K1, MAP4K2, MAP4K3, MAP4K4, MAP4K5, MAP7, MAPK1, MAPK11, MAPK12, MAPK13, MAPK14, MAPK15, MAPK3, MAPK4, MAPK6, MAPK7, MAPK8, MAPK8IP1, MAPK8IP3,
MAPK9, MAPKAPK2, MAPKAPK3, MAPKAPK5, MAPT, MARK1, MARK2, MARK3, MARK4, MAST1, MAST2, MAST3, MAST4, MASTL, MATK, MELK, MINK1, MKNK1, MKNK2, MLKL, MOK, MOS, MSN, MTCL1, MTCL2,
MTF1, MYH7, MYH9, MYLK, MYLK2, MYLK3, MYO3A, NAP1L5, NDC80, NDE1, NEDD4, NEDD4L, NEK1, NEK10, NEK11, NEK2, NEK3, NEK4, NEK5, NEK6, NEK7, NEK8, NEK9, NFKB1, NFKBIA,
NFKBIB, NFKBID, NIM1K, NLK, NOTCH1, NPR1, NPR2, NRBP1, NRBP2, NRK, NTRK1, NTRK3, NUAK1, NUAK2, NUB1, NUMA1, NUP42, OBSCN, OOEP, OS9, OXSR1, PAFAH1B1, PAK1, PAK2, PAK3,
PAK4, PAK5, PAK6, PARD3, PARD6A, PARD6B, PARD6G, PBK, PDCD7, PDGFRA, PDGFRB, PDPK1, PDPK2P, PEAK1, PHKG1, PHKG2, PHLPP1, PIK3R4, PIM1, PIM2, PIM3, PINK1, PKD1, PKM, PKMYT1,
PKN1, PKN2, PKN3, PLK1, PLK2, PLK3, PLK4, PLK5, PML, PMPCA, PNCK, POMK, PPFIA1, PPFIA2, PPFIA4, PPP2CA, PPP2R1A, PPP2R5E, PRAG1, PRDX3, PRICKLE2, PRKAA1, PRKAA2, PRKACA, PRKACB,
PRKACG, PRKAR2A, PRKCA, PRKCB, PRKCD, PRKCE, PRKCG, PRKCH, PRKCI, PRKCQ, PRKCZ, PRKD1, PRKD2, PRKD3, PRKG1, PRKG2, PRKX, PRKY, PRNP, PRP4K, PSEN1, PSKH1, PSKH2, PTBP1, PTBP3,
PTK2, PTK2B, PTK6, PTK7, PTPA, PTPN11, PTPRN, PXK, PXN, PYGO2, RAB11FIP2, RAD23A, RAD23B, RAF1, RBCK1, RELA, RHOA, RIOK3, RIPK1, RIPK2, RIPK3, RNF41, ROCK1, ROCK2, ROS1,
RPS27A, RPS6KA1, RPS6KA2, RPS6KA3, RPS6KA4, RPS6KA5, RPS6KA6, RPS6KB1, RPS6KB2, RPS6KC1, RPS6KL1, RPTOR, RSF1, RYK, SBK1, SCRIB, SCYL1, SCYL2, SCYL3, SF3A1, SFN, SFRP5, SGK1, SGK2, SGK3,
SHC1, SHH, SIK1, SIK2, SIK3, SLC23A2, SLK, SMARCA4, SMG5, SNAP91, SNCA, SNRK, SNTB2, SOCS3, SPDL1, SPEG, SPN, SQSTM1, SRC, SRPK1, SRPK2, STAT1, STAT3, STAT5B, STK11,
STK17A, STK17B, STK24, STK25, STK26, STK3, STK31, STK32A, STK32B, STK32C, STK33, STK35, STK36, STK38, STK38L, STK39, STK4, STK40, STKLD1, STRADA, STRADB, STX3, STYK1, SUMO2, SYK,
SYNE4, TAB2, TADA2A, TANC2, TAOK1, TAOK2, TAOK3, TESK1, TESK2, TGFBR1, TLK1, TLK2, TMEM17, TMUB1, TNIK, TNK2, TNKS, TNNI3K, TOR1A, TRAF2, TRAF6, TRIB1, TRIB2, TRIB3, TRIM28,
TRIO, TRPA1, TSC2, TSSK1B, TSSK2, TSSK3, TSSK4, TSSK6, TTBK2, TTK, UBALD1, UBC, UBD, UBE2I, UBE2K, UBE2O, UBE2Q1, UBE2R2, UBQLN2, UBTD1, UBTD2, UHMK1, ULK1, ULK2, ULK3,
ULK4, USP21, USP7, USP9X, UTP18, UTRN, VCP, VRK3, WDR46, WEE1, WNK2, WNK3, WNK4, WNT7B, YWHAB, YWHAE, YWHAG, YWHAH, YWHAQ, YWHAZ, ZEB2, ZMYND8, ZW10
